Cell type: Mantle B cell, Spleen
Species: Homo sapiens
Database: CellMarker 2.0
Papers: scRNA-seq assessment of the human lung, spleen, and esophagus tissue stability after cold preservation. Genome biology 2020 (PMID 31892341)
Tissue: Spleen
Condition: normal

Marker genes (2):
- CD27 (CD27 molecule): experiment (PMID 31892341)
- TNFRSF13B (TNF receptor superfamily member 13B): experiment (PMID 31892341)
